# HOMEZ (homeobox and leucine zipper encoding)

Organism: Homo sapiens
Source: ChEA3 tissue library, lung
Content: genes co-expressed with the factor in samples of this tissue

Co-expressed genes (300):
WBP11P1, PTMA, RP4-800G7.2, RAB13, RP11-367E12.4, CLCN2, CTC-543D15.1, RP11-546B8.5, ZNF649, RPS19P3, G2E3, RP11-172F4.2, RP11-425L10.1, GTPBP8, MYL6B, SNX31, HMGB1P5, FUT8, AC074019.2, CHTOP, SNTG1, GRK4, ANP32B, GINS3, TTF2,
CKS1BP3, GPATCH4, TBC1D3I, ZNF602P, RP11-65E22.2, ZNF141, FAM86JP, SUSD1, RP11-700P18.2, RPS7P11, SIKE1, SMIM10L1, CCDC27, CIAO3, HSP90AB2P, CTB-47B11.1, HMGB1P20, PRR11, NOA1, CHMP4C, LRRC3, MORN3, MTND1P15, YBX1P10, TMEM14B,
RP11-90H3.2, CDC14B, NDST3, PHKG1, GSTM5, GABPB2, BCL2L13, PTK2, RNASEK-C17orf49, HMGB1P11, CFL1, ALK, RPS6P20, LRRC58, RP11-124L9.2, CEP19, RPP14, HSFY1, WSCD2, TUBGCP4, RP11-444E17.6, GSTM4, SEPTIN7P7, MPP4, RPL5P5,
ADM2, CTC-329H14.1, RP11-552F3.12, CCT6B, RP11-771F20.1, ZNF252P, PFN1P1, KBTBD12, SMARCE1P1, CALM2P2, MAP7D3, RPL21P112, ZNF687, TMEM236, YBX1P1, ADAM3A, SKA2, ZNF765, RP11-302I18.1, ZNF579, ARSA, FAHD2CP, AC104306.1, UBOX5, ZFHX4,
RP11-364B6.2, RALBP1, CBX3P9, CTC-479C5.12, IFT22, E2F6, RP11-465N4.2, PRORP, PCDHB16, CHRNB1, MED18, ZNF208, FAR2P3, ARMC10, RFXAP, RP11-151F5.2, TERB1, HSPA8P18, YLPM1, RNF8, HMGB1P45, MRRF, AC006335.11, CNTD1, HMGN2P46,
RP11-603J24.9, GNB1L, RPL23P2, GPR83, CHRNE, SNX6, TMEM14DP, MINAR2, ART4, LAMB4, AKR1D1, GSTT4, GAPDHP72, CAMK2A, AS3MT, RP13-585F24.1, FAM222B, PCDHB17P, LENG9, ZNF253, ZNF44, MESD, TRNT1, POC1B, DNAJC8P1,
MED15P9, RCVRN, NENF, PGAM5, NOP9, RP11-467I20.3, FRMD1, CCDC18, UBL4A, FIMP1, EID2, RAB6D, RASGRF2, INSYN1, FBXO40, PRND, TDRKH, TMC1, IGF2BP2, KCNMB1, SEC61A2, EXD1, FGF9, SRP54, ACKR2,
SPACA6, THOC5, RPL5P29, MOG, RAD51, GFRAL, POU5F2, GOLPH3L, PBLD, ZNF497, EXOC5, MBOAT2, FAM221B, HYKK, RAB4B, RPS27A, SMIM10, RPUSD3, SCNM1, SLC24A5, RPL31P11, PLEKHD1, ZFP30, TBC1D30, ACCS,
SHISAL2A, RP11-305B6.1, CENPW, ZIK1, CA6, DENND5B, FBXL12, SPDYE21, RP11-701I24.1, RP11-390M11.1, DFFB, COA7, BP-2171C21.6, B4GALT2, FRRS1, TRMT10B, COX18, EIF5AL1, NBR2, RPL5P22, NDE1P2, RP11-643G16.4, RP13-130D24.1, DERA, DAZAP1,
TVP23A, DTD2, MTND4P30, SDR42E1, HNRNPA3P6, PRUNE1, ZNF589, MTRNR2L5, SPATA31C1, PCDHGA8, ABHD1, SIX1, MEA1, PCMTD1, SPRYD3, FAM216A, RFT1, RBM41, UBXN2A, KBTBD6, RBMY2FP, RP11-551L14.4, ZC3H15, NCBP3, DLX3,
CEP44, VPS72, ARMCX7P, ATMIN, ZNF772, RP13-580B18.1, SNAPC1, CYP3A4, ZNF714, NIT1, PRDM14, RMND5B, SOX6, NACA4P, STRN3, TINCR, AC136289.1, CLCC1, SLC2A11, DMBX1, CTBP2, PLIN3, TSLIG1, SNX15, RP11-423H2.1,
SCO1, ZNF716, MTMR1, TMEM266, TEKT3, CASP6, SVBP, ILF2, ARHGAP8, SOCS5, RP11-347C12.3, RP11-254G11.1, SPC24, CTD-2542C24.2, EIF2AK1, PTMAP5, EPN3, GATAD2B, GNB5, TRPV3, ENSA, SMARCA4, CFAP68, BAIAP3, METTL2B
